Organism: Gallus gallus
Source: miRDB v6.0
Method: targets predicted by MirTarget, scored from 50 to 100; a score above 80 is most likely real

Predicted targets, score 80 to 90 (2):
ADORA3, TPK1

microRNA: gga-miR-12247-5p
